microRNA set: RP11-386G11.5
Species: Homo sapiens
Database: miEAA, NPInter mature

microRNAs (4):
hsa-miR-331-3p, hsa-miR-335-3p, hsa-miR-423-5p, hsa-miR-615-3p
